autosomal recessive spinocerebellar ataxia 12
Rattus norvegicus, Alliance of Genome Resources disease annotations

An autosomal recessive cerebellar ataxia that is characterized by onset of generalized seizures in infancy, delayed psychomotor development with mental retardation, and cerebellar ataxia and that has material basis in homozygous mutation in the WWOX gene on chromosome 16q23.

Identifier: DOID:0080060
Synonyms: SCAR12; spinocerebellar ataxia with mental retardation and epilepsy
Parent terms: is a autosomal recessive cerebellar ataxia; is a intellectual disability; is a epilepsy
Evidence codes: IEA electronic annotation

Associated genes (1):
- Wwox (WW domain-containing oxidoreductase): implicated via orthology, IEA based on WWOX (Hsa), Wwox (Mmu)
